Compound: Ciclesonide
Species: Homo sapiens
Database: DSigDB
Evidence: PubChem bioassay activity

Targets (3):
- AR (androgen receptor): Potency 0.0133 uM
- ESR1 (estrogen receptor 1): Potency 21.3138 uM; Ratio Potency (uM) 22.5767 uM
- NR3C1 (nuclear receptor subfamily 3 group C member 1): Ratio Potency (uM) 0.0126432 uM
